Organism: Homo sapiens
Source: Rat Genome Database disease ontology annotations
Evidence codes: IAGP association of genotype and phenotype

Genes annotated directly (1):
- LBX1 (ladybird homeobox 1): IAGP from ClinVar; IAGP from OMIM; IAGP from ClinVar PMID:25741868

Disease: Congenital Central Hypoventilation Syndrome 3
An autosomal recessive disorder characterized by slow and shallow breathing due to a deficiency in autonomic control of respiration. Caused by homozygous mutation in the LBX1 gene on chromosome 10q24. (OMIM)
Identifier: DOID:9002001
Synonyms: CCHS3
Parent terms: is a congenital central hypoventilation syndrome
